Organism: Mus musculus
Source: miEAA, miRPathDB WikiPathways mature

microRNAs (2):
- mmu-miR-1905
- mmu-miR-96-5p

microRNA set: Estrogen metabolism
